GO term: positive regulation of substrate adhesion-dependent cell spreading
Species: Drosophila melanogaster
Database: Gene Ontology annotations
Description: Any process that activates or increases the frequency, rate or extent of substrate adhesion-dependent cell spreading.
Identifier: GO:1900026
Synonyms: positive regulation of cell spreading during cell substrate adhesion; positive regulation of substrate adhesion dependent cell spreading; up regulation of cell spreading during cell substrate adhesion; up regulation of substrate adhesion dependent cell spreading
Parent terms: is a positive regulation of cell-substrate adhesion; is a regulation of substrate adhesion-dependent cell spreading
Regulates: positively regulates substrate adhesion-dependent cell spreading
Aspect: biological process
Evidence codes: IMP mutant phenotype

Genes annotated directly (1):
- Fhos (Formin homology 2 domain containing): involved in, IMP PMID:24553290
